microRNA set: ZBED3
Species: Homo sapiens
Database: miEAA, miRTarBase mature

microRNAs (66):
- hsa-miR-5011-5p
- hsa-miR-603
- hsa-miR-124-3p
- hsa-miR-374b-5p
- hsa-miR-127-5p
- hsa-miR-3941
- hsa-miR-4731-5p
- hsa-miR-1-3p
- hsa-miR-609
- hsa-miR-8485
- hsa-miR-4717-3p
- hsa-miR-362-3p
- hsa-miR-3928-5p
- hsa-miR-3924
- hsa-miR-369-3p
- hsa-miR-3184-3p
- hsa-miR-5692b
- hsa-miR-3689f
- hsa-miR-5700
- hsa-miR-562
- hsa-miR-3689a-5p
- hsa-miR-3689e
- hsa-miR-613
- hsa-miR-9-5p
- hsa-miR-5680
- hsa-miR-4423-3p
- hsa-miR-410-3p
- hsa-miR-3652
- hsa-miR-6776-5p
- hsa-miR-6796-3p
- hsa-miR-3161
- hsa-miR-329-3p
- hsa-miR-3688-3p
- hsa-miR-3622a-5p
- hsa-miR-489-3p
- hsa-miR-3929
- hsa-miR-17-5p
- hsa-miR-586
- hsa-miR-190a-3p
- hsa-miR-873-3p
- hsa-miR-1295b-3p
- hsa-miR-5582-5p
- hsa-miR-548ax
- hsa-miR-5692c
- hsa-miR-374a-5p
- hsa-miR-206
- hsa-miR-6806-3p
- hsa-miR-6772-5p
- hsa-miR-5589-3p
- hsa-miR-3692-5p
- hsa-miR-4789-5p
- hsa-miR-5580-3p
- hsa-miR-3689b-5p
- hsa-miR-3650
- hsa-miR-4455
- hsa-miR-548ao-5p
- hsa-miR-4499
- hsa-miR-4478
- hsa-miR-203a-3p
- hsa-miR-4430
- hsa-miR-1277-5p
- hsa-miR-4789-3p
- hsa-miR-1264
- hsa-miR-431-5p
- hsa-miR-5589-5p
- hsa-miR-4639-5p
